Compound: Eseroline
Species: Homo sapiens
Database: DSigDB
Evidence: PubChem bioassay activity

Targets (3):
- GAPDH (glyceraldehyde-3-phosphate dehydrogenase)
- MAPT (microtubule associated protein tau): Potency 14.1254 uM; Potency 19.9526 uM
- TDP1 (tyrosyl-DNA phosphodiesterase 1): Potency 7.4993 uM; Potency 13.3359 uM
